stomach disease
Xenopus tropicalis, Alliance of Genome Resources disease annotations

A gastrointestinal system disease that is located in the stomach.

Identifier: DOID:76
Synonyms: gastric disease; gastric diseases; gastropathy; stomach diseases; stomach disorder
Parent terms: is a gastrointestinal system disease
Child terms with annotated genes: autoimmune gastritis (1); Zollinger-Ellison syndrome (3); functional gastric disease (7); gastroparesis (1); hiatus hernia (10); gastric outlet obstruction (1); gastritis (21); Cronkhite-Canada syndrome (28); peptic ulcer disease (67); Stomach Neoplasms (248)
Further genes annotated only to more specific terms: 336
Evidence codes: IEA electronic annotation

Associated genes (11):
- calcb (calcitonin-related polypeptide beta): implicated via orthology, IEA based on Calca (Rno)
- cdkn1a (cyclin-dependent kinase inhibitor 1A): marker via orthology, IEA based on Cdkn1a (Rno)
- fgfr2 (fibroblast growth factor receptor 2): implicated via orthology, IEA based on FGFR2 (Hsa)
- kcnq1 (potassium channel, voltage gated KQT-like subfamily Q, member 1): implicated via orthology, IEA based on Kcnq1 (Rno)
- LOC108647333 (mucin-2-like): implicated via orthology, IEA based on Muc5ac (Rno)
- mhc2-dab (major histocompatibility complex, class II, DA beta): implicated via orthology, IEA based on HLA-DQB1 (Hsa)
- muc5ac (mucin 5AC, oligomeric mucus/gel-forming): implicated via orthology, IEA based on Muc5ac (Rno)
- pten (phosphatase and tensin homolog): marker via orthology, IEA based on Pten (Rno)
- tff3 (trefoil factor 3, gene 1): marker via orthology, IEA based on Tff1 (Rno)
- tff3.2 (trefoil factor 3, gene 2): marker via orthology, IEA based on Tff1 (Rno)
- tlr9 (toll like receptor 9): implicated via orthology, IEA based on TLR9 (Hsa)
